GO term: cystine:glutamate antiporter activity
Species: Xenopus tropicalis
Database: Gene Ontology annotations
Description: Enables the transfer of a solute or solutes from one side of a membrane to the other according to the reaction: cystine(out) + glutamate(in) = cystine(in) + glutamate(out).
Identifier: GO:0015327
Parent terms: is a sulfur amino acid transmembrane transporter activity; is a L-glutamate transmembrane transporter activity; is a antiporter activity; is a modified amino acid transmembrane transporter activity
Aspect: molecular function
Evidence codes: IBA biological aspect of ancestor

Genes annotated directly (1):
- slc7a11 (solute carrier family 7 member 11): enables, IBA
